Lycalopex vetulus: curated Gene Ontology annotations
Source: UniProt-GOA
Evidence codes: ISS sequence or structural similarity

cytochrome-c oxidase activity (molecular function, GO:0004129)
- MT-CO2 (Cytochrome c oxidase subunit 2): enables, ISS; contributes to, ISS

mitochondrial inner membrane (cellular component, GO:0005743)
- MT-CO2: located in, ISS

respiratory chain complex IV (cellular component, GO:0045277)
- MT-CO2: part of, ISS
